MRPS9 (Saccharomyces cerevisiae): relations recorded in curated interaction databases

MRPS9 interacts with ACO1 (IntAct) [PMID 22034500]; ADH2 (IntAct) [PMID 22034500]; ADH3 (IntAct) [PMID 22034500]; BAT1 (IntAct) [PMID 22034500]; BAT2 (IntAct) [PMID 22034500]; CCR4 (BioGRID) [PMID 29158339]; EHD3 (IntAct/BioGRID) [PMID 11805826, 16429126]; ENO1 (IntAct) [PMID 22034500]; HEM1 (IntAct) [PMID 22034500]; IDH1 (IntAct) [PMID 22034500]; IDH2 (IntAct) [PMID 22034500]; LEU1 (IntAct) [PMID 22034500]; MDH1 (IntAct) [PMID 22034500]; MRM1 (IntAct) [PMID 22034500]; MRP1 (IntAct) [PMID 16429126, 16554755, 22034500]; MRPL15 (IntAct) [PMID 22034500]; MRPL17 (IntAct) [PMID 22034500]; MRPL23 (IntAct) [PMID 22034500]; MRPL28 (IntAct) [PMID 22034500]; MRPL3 (IntAct) [PMID 22034500]; MRPL35 (IntAct) [PMID 22034500]; MRPL49 (IntAct) [PMID 22034500]; MRPL51 (IntAct) [PMID 22034500]; MRPS12 (IntAct) [PMID 16429126, 16554755]; MRPS16 (IntAct/BioGRID) [PMID 16429126, 16554755].
MRPS9 interacts with MRPS17 (IntAct) [PMID 16429126, 16554755]; MRPS28 (IntAct/BioGRID) [PMID 16429126, 16554755]; MRPS35 (IntAct) [PMID 16429126, 16554755, 22034500]; MRPS5 (IntAct/BioGRID) [PMID 11805826, 16429126, 16554755]; NAB2 (BioGRID) [PMID 19840948]; ORC1 (BioGRID) [PMID 20595233]; PGK1 (IntAct) [PMID 22034500]; PSD2 (IntAct) [PMID 16429126]; PUS7 (IntAct) [PMID 16429126]; RPL13A (IntAct) [PMID 22034500]; RPL32 (IntAct) [PMID 22034500]; RPS5 (IntAct) [PMID 22034500]; SDH1 (IntAct) [PMID 22034500]; SSA2 (IntAct) [PMID 22034500]; TAN1 (IntAct) [PMID 16429126]; TIF1 (IntAct) [PMID 22034500]; TPI1 (IntAct) [PMID 22034500].
MRPS9 is in a complex with EHD3 (IntAct) [PMID 14681455, 25609543, 28154081]; MRP1 (IntAct) [PMID 14681455, 25609543, 28154081]; MRPS12 (IntAct) [PMID 14681455, 25609543, 28154081]; MRPS16 (IntAct) [PMID 14681455, 25609543, 28154081]; MRPS17 (IntAct) [PMID 14681455, 25609543, 28154081]; MRPS28 (IntAct) [PMID 14681455, 25609543, 28154081]; MRPS35 (IntAct) [PMID 14681455, 25609543, 28154081]; MRPS5 (IntAct) [PMID 14681455, 25609543, 28154081].